Neural cells, Kidney
Homo sapiens, singleCellBase

Subtypes: Aeural cells; Neural crest cells; Pre-EMT(Pre-epithelial-to-mesenchymal transition) NCCs I; EMT NCCs; Neural progenitors; Motor neurons; Sensory neurons; Spinal motor neurons
Papers: Reporter_based fate mapping in Human kidney organoids confirms nephron lineage relationships and reveals synchronous nephron formation | Single-Cell Characterization of Malignant Phenotypes and Developmental Trajectories of Adrenal Neuroblastoma | Single-cell analysis reveals congruence between kidney organoids and Human fetal kidney
Tissue: Kidney

Markers, PMID 30858339 (3):
- NTRK2 (neurotrophic receptor tyrosine kinase 2)
- PTN (pleiotrophin)
- FABP7 (fatty acid binding protein 7)

Markers, PMID 32946775 (3):
MPZ, PLP1, SOX10

Markers, PMID 32946775 (4):
- MSX1 (msh homeobox 1)
- MSX2 (msh homeobox 2)
- ZIC1 (Zic family zinc finger 1)
- ZIC2 (Zic family zinc finger 2)

Markers, PMID 32946775 (3):
- COL1A2 (collagen type I alpha 2 chain)
- TWIST1 (twist family bHLH transcription factor 1)
- COL3A1 (collagen type III alpha 1 chain)

Markers, PMID 30674341 (2):
- STMN2 (stathmin 2)
- HES6 (hes family bHLH transcription factor 6)

Markers, PMID 32946775 (1):
PHOX2B

Markers, PMID 32946775 (3):
- NEUROD1 (neuronal differentiation 1)
- POU4F1 (POU class 4 homeobox 1)
- SIX1 (SIX homeobox 1)

Markers, PMID 32946775 (3):
LHX1 ISL1 ONECUT-2
